MIS12/MIND type complex
Gallus gallus, Gene Ontology annotations

A multiprotein kinetochore subcomplex that binds to centromeric chromatin and forms part of the outer kinetochore. It helps to recruit outer kinetochore subunits that will bind to microtubules. In humans, it consists of MIS12, DSN1, NSL1 and PMF1.

Identifier: GO:0000444
Synonyms: MIND complex
Parent terms: is a outer kinetochore
Aspect: cellular component
Evidence codes: IBA biological aspect of ancestor; IEA electronic annotation; ISS sequence or structural similarity

Genes annotated directly (2):
- MIS12 (MIS12, kinetochore complex component): part of, IBA; IEA; ISS
- DSN1 (DSN1 homolog, MIS12 kinetochore complex component): part of, IEA; IBA
